Diguetia canities: curated Gene Ontology annotations
Source: UniProt-GOA
Evidence codes: EXP inferred from experiment

extracellular region (cellular component, GO:0005576)
- P55816 (Mu-diguetoxin-Dc1b): located in, EXP PMID:8541888
- P49126 (Beta-diguetoxin-Dc1a): located in, EXP PMID:8541888
